microRNA set: regulation of peptidyl-tyrosine phosphorylation (GO:0050730)
Species: Mus musculus
Database: miEAA, GO Annotations indirect mature

microRNAs (121):
- mmu-let-7a-5p
- mmu-let-7b-5p
- mmu-let-7c-5p
- mmu-let-7d-5p
- mmu-let-7e-5p
- mmu-let-7f-5p
- mmu-let-7g-5p
- mmu-let-7i-5p
- mmu-miR-106a-5p
- mmu-miR-10a-5p
- mmu-miR-10b-5p
- mmu-miR-1195
- mmu-miR-129-1-3p
- mmu-miR-129-2-3p
- mmu-miR-129-5p
- mmu-miR-135a-5p
- mmu-miR-142a-5p
- mmu-miR-143-3p
- mmu-miR-145a-5p
- mmu-miR-149-5p
- mmu-miR-150-5p
- mmu-miR-15a-5p
- mmu-miR-15b-5p
- mmu-miR-16-5p
- mmu-miR-17-5p
- mmu-miR-181a-5p
- mmu-miR-1839-5p
- mmu-miR-1904
- mmu-miR-1907
- mmu-miR-190a-5p
- mmu-miR-1953
- mmu-miR-195a-5p
- mmu-miR-1961
- mmu-miR-1970
- mmu-miR-200b-3p
- mmu-miR-202-3p
- mmu-miR-20a-5p
- mmu-miR-223-3p
- mmu-miR-24-3p
- mmu-miR-291a-3p
- mmu-miR-294-3p
- mmu-miR-295-3p
- mmu-miR-297b-3p
- mmu-miR-29a-3p
- mmu-miR-29b-1-5p
- mmu-miR-301b-3p
- mmu-miR-302a-3p
- mmu-miR-302b-3p
- mmu-miR-302d-3p
- mmu-miR-3058-5p
- mmu-miR-3060-3p
- mmu-miR-3073a-5p
- mmu-miR-3082-5p
- mmu-miR-3086-3p
- mmu-miR-3087-3p
- mmu-miR-3088-3p
- mmu-miR-3089-5p
- mmu-miR-3093-5p
- mmu-miR-3097-3p
- mmu-miR-3098-3p
- mmu-miR-30a-5p
- mmu-miR-30c-5p
- mmu-miR-31-5p
- mmu-miR-3100-5p
- mmu-miR-3102-3p
- mmu-miR-3104-5p
- mmu-miR-322-5p
- mmu-miR-324-3p
- mmu-miR-329-3p
- mmu-miR-33-5p
- mmu-miR-335-3p
- mmu-miR-339-5p
- mmu-miR-340-5p
- mmu-miR-343
- mmu-miR-3470b
- mmu-miR-34a-5p
- mmu-miR-350-3p
- mmu-miR-362-3p
- mmu-miR-362-5p
- mmu-miR-425-5p
- mmu-miR-433-3p
- mmu-miR-450b-3p
- mmu-miR-466a-3p
- mmu-miR-466d-3p
- mmu-miR-466d-5p
- mmu-miR-466e-3p
- mmu-miR-466i-5p
- mmu-miR-466k
- mmu-miR-466l-5p
- mmu-miR-466n-3p
- mmu-miR-467g
- mmu-miR-497a-5p
- mmu-miR-503-5p
- mmu-miR-5101
- mmu-miR-5120
- mmu-miR-5135
- mmu-miR-541-5p
- mmu-miR-544-3p
- mmu-miR-599
- mmu-miR-665-3p
- mmu-miR-668-3p
- mmu-miR-669c-5p
- mmu-miR-669f-3p
- mmu-miR-669m-3p
- mmu-miR-669n
- mmu-miR-694
- mmu-miR-695
- mmu-miR-697
- mmu-miR-706
- mmu-miR-709
- mmu-miR-712-5p
- mmu-miR-717
- mmu-miR-741-3p
- mmu-miR-743a-3p
- mmu-miR-743b-3p
- mmu-miR-758-3p
- mmu-miR-759
- mmu-miR-7b-5p
- mmu-miR-804
- mmu-miR-9-5p
- mmu-miR-98-5p
